Set: Glioblastoma, Proneural Subtype
Species: Homo sapiens
Database: Enrichr library Elsevier Pathway Collection
Set type: genes taking part in a curated pathway
Resource: http://www.transgene.ru/disease-pathways/

Genes (11):
- DCX (doublecortin)
- NKX2-2 (NK2 homeobox 2)
- PIK3R1 (phosphoinositide-3-kinase regulatory subunit 1)
- PDGFRA (platelet derived growth factor receptor alpha)
- DLL3 (delta like canonical Notch ligand 3)
- OLIG2 (oligodendrocyte transcription factor 2)
- PIK3CA (phosphatidylinositol-4,5-bisphosphate 3-kinase catalytic subunit alpha)
- IDH1 (isocitrate dehydrogenase (NADP(+)) 1)
- ASCL1 (achaete-scute family bHLH transcription factor 1)
- TCF4 (transcription factor 4)
- SOX2 (SRY-box transcription factor 2)
